GO term: ribosome disassembly
Species: Pseudomonas aeruginosa PAO1
Database: Gene Ontology annotations
Description: The disaggregation of a ribosome into its constituent components; includes the dissociation of ribosomal subunits.
Identifier: GO:0032790
Parent terms: is a organelle disassembly
Child terms with annotated genes: rescue of stalled cytosolic ribosome (4)
Aspect: biological process
Evidence codes: IBA biological aspect of ancestor; IEA electronic annotation

Genes annotated directly (4):
- frr (ribosome recycling factor): involved in, IBA
- fusA1 (elongation factor G): involved in, IBA
- fusA2 (elongation factor G): involved in, IBA
- infC (translation initiation factor IF-3): involved in, IEA

Further genes annotated to more specific terms (4):
- efp (elongation factor P)
- PA0868 (peptidyl-tRNA hydrolase)
- PA3990 (hypothetical protein)
- PA4672 (peptidyl-tRNA hydrolase)
